Natronomonas pharaonis DSM 2160: curated Gene Ontology annotations
Source: UniProt-GOA
Evidence codes: EXP inferred from experiment; IDA direct assay; IPI physical interaction; ISS sequence or structural similarity

proteasome core complex, alpha-subunit complex (cellular component, GO:0019773)
- psmA (Proteasome subunit alpha): part of, ISS

L-malate dehydrogenase (NAD+) activity (molecular function, GO:0030060)
- mdh (Malate dehydrogenase): enables, ISS

homoserine O-acetyltransferase activity (molecular function, GO:0004414)
- metXA (Homoserine O-acetyltransferase): enables, EXP PMID:28581482

prenyltransferase activity (molecular function, GO:0004659)
- idsA3 (Geranylfarnesyl diphosphate synthase): enables, IDA PMID:8137956

protein binding (molecular function, GO:0005515)
- sopII (Sensory rhodopsin II): enables, IPI with UniProtKB:P42259 PMID:17368449
